Organism: Homo sapiens
Source: DisGeNET, all sources
Class: Finding

Score 0.1 to 0.3 (33):
APP, DAB1, DYNC1H1, FLI1, CBLIF, IFRD1, MAPT, MPV17, MPZ, PDK3, PEX7, PGM3, PHYH, PRKCG, ATXN7, USP7, RAB7A, CUBN, CDK13, TFG, TREX1, PNKP, DKK1, SETX, MED13L,
PIK3R5, ATL3, MSTO1, DHTKD1, GJC2, SCYL1, ELOVL5, AMN

Disease: Hypesthesia
UMLS: C0020580
